Gene set: glb1
Organism: Homo sapiens
Source: Harmonizome dataset GeneRIF Biological Term Annotations
Set type: biological term
Association: gene-biological term associations from literature-supported statements describing functions of genes
Measurement: association by literature curation
galactosidase, beta 1. This gene encodes beta-galactosidase-1, a lysosomal enzyme that hydrolyzes the terminal beta-galactose from ganglioside substrates and other glycoconjugates. Defects in this gene are the cause of GM1-gangliosidosis and Morquio B syndrome. Multiple transcript variants encoding different isoforms have been found for this gene. [provided by RefSeq, Oct 2008] (NCBI Entrez Gene Database, 2720)

Genes (4):
- CTSA (cathepsin A)
- GAPDH (glyceraldehyde-3-phosphate dehydrogenase)
- GLB1 (galactosidase beta 1)
- NEU1 (neuraminidase 1)
